Metaplasia
Rattus norvegicus, Rat Genome Database disease ontology annotations

A condition in which there is a change of one adult cell type to another similar adult cell type.

Identifier: DOID:9000156
Parent terms: is a Pathologic Processes
Child terms with annotated genes: Neovascularization, Pathologic (75)
Evidence codes: IAGP association of genotype and phenotype; IEP expression pattern; ISO sequence orthology

Genes annotated directly (13):
- Nod2 (nucleotide-binding oligomerization domain containing 2): ISO PMID:20230816
- Egf (epidermal growth factor): ISO from CTD PMID:26390243
- Kcnq1 (potassium voltage-gated channel subfamily Q member 1): IAGP PMID:18587108
- Muc5ac (mucin 5AC, oligomeric mucus/gel-forming): ISO PMID:12612884
- Rag2 (recombination activating 2): ISO from CTD PMID:27315767
- Pdx1 (pancreatic and duodenal homeobox 1): IEP PMID:17003479
- Axin2 (axin 2): ISO PMID:16488995
- Gata3 (GATA binding protein 3): ISO from CTD PMID:27315767
- Ca9 (carbonic anhydrase 9): ISO PMID:17429140
- Tff3 (trefoil factor 3): ISO PMID:12612884
- Ctnnb1 (catenin beta 1): exacerbates, ISO PMID:19369517
- Il13 (interleukin 13): ISO from CTD PMID:21203431
- Bcl2 (BCL2, apoptosis regulator): ISO from CTD PMID:12704018

Further genes annotated to more specific terms (75):
Cfb Itgav Hif1a F7 Ptch1 Agt Bmp4 Igf1r Il2 Il10 Serpine1 Pparg Tek Il18 Tlr2 Cth Kdr Vegfa Il1rn Lrp1 C5 Clu Mmp9 Vegfb Cfh
Dll4 Stat3 Jam3 Fas Eln Ddr2 Spp1 Mmp13 Ccl2 Cd36 Loxl1 Epha2 Ccr5 Tymp Agtr1a Fgf2 Ndp Tyr Nf1 Nrl Mmp2 Ccr2 Ctcf Ikbkb Adipoq
RT1-CE13 Icam1 Il1b Tnf Htra1 C2 Gli1 Aoc3 Muc4 Flt1 Il6 Ccr3 Tnfaip6 Hgf Tnfsf10 Sod1 Il17a Bmi1 Pecam1 Cx3cr1 Serpinf1 Crp Lep Smo Mtor
